N-acetyllactosaminide 3-alpha-galactosyltransferase activity
Mus musculus, Gene Ontology annotations

Catalysis of the reaction: beta-D-galactosyl-(1,4)-beta-N-acetyl-D-glucosaminyl-R + UDP-galactose = alpha-D-galactosyl-(1,3)-beta-D-galactosyl-(1,4)-beta-N-acetyl-D-glucosaminyl-R + UDP.

Identifier: GO:0047276
Synonyms: beta-galactosyl-N-acetylglucosaminylglycopeptide alpha-1,3-galactosyltransferase activity; N-acetyllactosaminide alpha-1,3-galactosyltransferase activity
Parent terms: is a UDP-galactosyltransferase activity
Aspect: molecular function
Evidence codes: EXP inferred from experiment; IEA electronic annotation; ISO sequence orthology; ISS sequence or structural similarity

Genes annotated directly (3):
- A3galt2 (alpha 1,3-galactosyltransferase 2): enables, EXP PMID:16456004; IEA; ISS; ISO
- Ggta1 (glycoprotein galactosyltransferase alpha 1, 3): enables, IEA; ISS
- Gltd3 (glycosyltransferase 6 domain containing 3): enables, IEA; ISS
